Organism: Rattus norvegicus
Source: Rat Genome Database disease ontology annotations
Evidence codes: ISO sequence orthology

Genes annotated directly (4):
- Gata5 (GATA binding protein 5): ISO PMID:23295592
- Lama4 (laminin subunit alpha 4): ISO from ClinVar PMID:25741868
- Myl4 (myosin, light chain 4): ISO from ClinVar PMID:27066836
- Nkx2-6 (NK2 homeobox 6): susceptibility, ISO PMID:25319568

Further genes annotated to more specific terms (15):
- Abcc9 (ATP binding cassette subfamily C member 9)
- Gja5 (gap junction protein, alpha 5)
- Kcna5 (potassium voltage-gated channel subfamily A member 5)
- Kcne2 (potassium voltage-gated channel subfamily E regulatory subunit 2)
- Kcnj2 (potassium inwardly-rectifying channel, subfamily J, member 2)
- Kcnq1 (potassium voltage-gated channel subfamily Q member 1)
- Nppa (natriuretic peptide A)
- Nup155 (nucleoporin 155)
- Pitx2 (paired-like homeodomain 2)
- Scn1b (sodium voltage-gated channel beta subunit 1)
- Scn2b (sodium voltage-gated channel beta subunit 2)
- Scn3b (sodium voltage-gated channel beta subunit 3)
- Scn4b (sodium voltage-gated channel beta subunit 4)
- Scn5a (sodium voltage-gated channel alpha subunit 5)
- Zfhx3 (zinc finger homeobox 3)

Disease: familial atrial fibrillation
An atrial fibrillation that has material basis in autosomal dominant inheritance of the familial atrial fibrillation (ATFB) genes.
Identifier: DOID:0050650
Synonyms: ATFB; familial atrial fibrillations
Parent terms: is a atrial fibrillation
Child terms with annotated genes: familial atrial fibrillation 1 (3); familial atrial fibrillation 3 (1); familial atrial fibrillation 4 (1); familial atrial fibrillation 6 (1); familial atrial fibrillation 7 (1); familial atrial fibrillation 9 (1); familial atrial fibrillation 10 (1); familial atrial fibrillation 11 (1); familial atrial fibrillation 12 (1); familial atrial fibrillation 13 (1); familial atrial fibrillation 14 (1); familial atrial fibrillation 15 (1); familial atrial fibrillation 18 (1); Brugada syndrome 7 (1); Familial Atrial Fibrillation 17 (1); Familial Atrial Fibrillation 8 (1)
